# U5 snRNP

Organism: Homo sapiens
Source: miEAA, miRPathDB GO Cellular component mature

microRNAs (1):
hsa-miR-149-5p
